GO term: Smc5-Smc6 complex
Species: Aspergillus nidulans FGSC A4
Database: Gene Ontology annotations
Description: A conserved complex that contains a heterodimer of SMC proteins (Smc5p and Smc6p, or homologs thereof) and several other proteins, and is involved in DNA repair and maintaining cell cycle arrest following DNA damage. In S. cerevisiae, this is an octameric complex called Mms21-Smc5-Smc6 complex, with at least five of its subunits conserved in fission yeast and humans.
Identifier: GO:0030915
Parent terms: is a SUMO ligase complex; part of condensed chromosome
Aspect: cellular component
Evidence codes: IBA biological aspect of ancestor; IEA electronic annotation

Genes annotated directly (5):
- ANIA_04710 (Smc5-Smc6 complex subunit NSE4): part of, IBA; IEA
- ANIA_10240 (SUMO ligase MMS21): part of, IBA; IEA
- ANIA_03062 (protein pcpA): part of, IBA
- ANIA_10415 (DNA repair protein SMC6): part of, IBA
- ANIA_08742 (DNA repair ATPase SMC5): part of, IBA
